# Giver

Organism: Homo sapiens
Source: LncTarD

Positively regulated targets (3):
- CCL2 (C-C motif chemokine ligand 2): Hypertension, inflammatory response(+); PMID 30566058
- TNF (tumor necrosis factor): Hypertension, inflammatory response(+); PMID 30566058
- IL6 (interleukin 6): Hypertension, inflammatory response(+); PMID 30566058

Negatively regulated targets (1):
- NR4A3 (nuclear receptor subfamily 4 group A member 3): Hypertension, transcriptional regulation, cell proliferation(+); PMID 30566058

Targets, other relation (1):
- NONO (non-POU domain containing octamer binding): Hypertension, interact with protein, cell proliferation(+); PMID 30566058
